RPS6KA4 (ribosomal protein S6 kinase A4)
Homo sapiens, KEA3, GTEx.coexp library

Content: genes co-expressed with the kinase across GTEx samples

Co-expressed genes (300):
ABCG4, ACAP3, ACP7, ACTL6B, ADAM11, ADAM22, ADD2, ADGRL1, AGAP2, AJM1, AKAIN1, ALS2, AMER3, ANK3, ANO8, APBA2, ARK2C, ASB6, ASPHD2, ATP2B2, ATP2B3, ATP6V1G2, B3GNT4, B4GALNT1, BARHL1,
BARHL2, BEND6, BRICD5, BSN, C14orf132, C20orf204, CA10, CACNA1A, CACNB4, CACNG2, CADM3, CALN1, CAMK2B, CAMK4, CAMKK2, CARMIL3, CBLN1, CBLN3, CCDC175, CCDC177, CCDC85C, CCDC88B, CCNP, CCSAP, CDH10,
CDH18, CDH22, CERS5, CHD7, CHN2, CKMT1A, CKMT1B, CLSTN1, CLSTN3, CLVS2, CNKSR2, CNPY1, CPLX2, CPNE9, CRTAM, CRTC1, DAB2IP, DEF8, DGCR5, DHDDS, DIRAS2, DISP2, DNAJC5, DNAJC9, DNM1,
DOC2B, DOP1B, ELAVL3, EN2, ENO2, EPB41, ETV1, FAM131B, FAM131C, FAT2, FBXL6, FBXO44, FGF17, FGF3, FOXD4, FSTL5, GABRA6, GABRB2, GABRD, GACAT2, GALNT9, GAS7, GFOD2, GLCE, GNG13,
GOLGA7B, GPR137C, GPR158, GPR162, GPR83, GRIA4, GRIK2, GRIN2C, GRIPAP1, GRM1, GRM4, H2AC25, HCN3, HPCAL1, HTR5A, HTR5A-AS1, IGLON5, IGSF21, IQSEC3, JMJD7, KAZN, KCNA1, KCNAB3, KCNC1, KCND2,
KCNJ9, KCNK1, KCNK9, KCNT1, KCTD2, KCTD8, KIAA0513, KIFC2, KLC2, KPTN, KRTAP5-AS1, L1CAM, LCN8, LDLRAP1, LINC00304, LINC01750, LINC01772, LINC02010, LINC02054, LINC02552, LPCAT4, LRRC4, LRRC45, LZTS3, MADD,
MAP3K9, MAPK8IP3, MAST1, MCF2L, MDGA1, MEGF11, MICAL2, MIR124-1HG, MKRN2OS, MMP24, MTCL1, MTCL2, MYT1, NDRG4, NDST3, NEUROD1, NEUROD2, NHLH2, NPTX1, NREP, NRXN2, NRXN3, OIP5-AS1, OPCML, OR1F1,
OTUB1, OTX2, PAFAH1B3, PAK5, PAX6, PCDHA8, PCDHGC4, PCLO, PDZD7, PHEX-AS1, PHYHIP, PISD, PKD1, PKIB, PLA2G4B, PLCH2, PLEKHD1, PLEKHG5, PLK5, PPFIA4, PPIP5K1, PPP2R5B, PRKCZ, PRKCZ-AS1, PRR35,
PRRT2, PSD3, PTH2, PTK2B, PTPRR, PVALEF, PYDC1, RAB15, RAB26, RAB37, RASGEF1C, RASGRF1, RASGRP1, RBFOX3, RCE1, RELN, RGS11, RHBDL1, RIMS1, RIN1, RIT2, RNF112, RPUSD1, RTN4R, RUSC1,
SAMD10, SAMD14, SBK1, SCN2A, SCN2B, SCRT2, SEZ6, SH3GL2, SHF, SHISA8, SKOR1, SLC12A5, SLC1A6, SLC22A31, SLC35F4, SLC36A1, SLC68A1, SLC6A7, SLC8A2, SNAP25, SPOCK2, SPTBN4, SRGAP3, SRRM3, SRRM4,
STRC, STX1B, STX6, STXBP1, STXBP5L, SYNGR1, SYT12, SYT2, SYT4, TARBP2, TFAP2E, TIAM1, TLX3, TMC2, TMEM132E, TMEM145, TMEM151B, TMEM178A, TMEM266, TNFRSF25, TRIM11, TRIM3, TRIM46, TRIM67, TRIM9,
TSLIG3C, TSPAN5, TTYH3, TUBB4A, UBAP1L, UBASH3B, ULK3, UNCX, VAX2, VPS26B, VPS53, VSX1, WSCD2, XKR7, YPEL4, ZBTB18, ZBTB7A, ZFYVE28, ZIC1, ZIC2, ZIC3, ZIC4, ZIC5, ZNF30, ZP2
